GOBP_ENDOTHELIAL_CELL_FATE_COMMITMENT
Mus musculus, MSigDB 2026.2.Mm, GO biological process

endothelial cell fate commitment

Exact source: GO:0060839

Members (9):
- Acvr1 (activin A receptor, type 1)
- Rbpj (recombination signal binding protein for immunoglobulin kappa J region)
- Sptbn4 (spectrin beta, non-erythrocytic 4)
- Dll1 (delta like canonical Notch ligand 1)
- Nr2f2 (nuclear receptor subfamily 2, group F, member 2)
- Pdpn (podoplanin)
- Prox1 (prospero homeobox 1)
- Hoxa13 (homeobox A13)
- Flvcr2 (feline leukemia virus subgroup C cellular receptor 2)
